Disease: peripheral artery disease
Species: Rattus norvegicus
Database: Alliance of Genome Resources disease annotations
Description: An artery disease that is characterized by build up of plaque in the arteries that carry blood to your head, organs, and limbs.
Identifier: DOID:0050830
Synonyms: peripheral arterial disease; peripheral arterial diseases; peripheral artery diseases
Parent terms: is a artery disease; is a atherosclerosis; is a peripheral vascular disease
Evidence codes: IEA electronic annotation; IEP expression pattern

Associated genes (12):
- Adipoq (adiponectin, C1Q and collagen domain containing): marker via orthology, IEA based on ADIPOQ (Hsa)
- B2m (beta-2 microglobulin): marker via orthology, IEA based on B2M (Hsa)
- Ccn1 (cellular communication network factor 1): marker via orthology, IEA based on CCN1 (Hsa)
- Dab2ip (DAB2 interacting protein): implicated via orthology, IEA based on DAB2IP (Hsa)
- Mthfr (methylenetetrahydrofolate reductase): implicated via orthology, IEA based on MTHFR (Hsa)
- Npy (neuropeptide Y): marker via orthology, IEA based on NPY (Hsa)
- Npy1r (neuropeptide Y receptor Y1): marker via orthology, IEA based on NPY1R (Hsa)
- Npy2r (neuropeptide Y receptor Y2): marker via orthology, IEA based on NPY2R (Hsa)
- Npy5r (neuropeptide Y receptor Y5): marker via orthology, IEA based on NPY5R (Hsa)
- P2ry12 (purinergic receptor P2Y12): implicated via orthology, IEA based on P2RY12 (Hsa)
- Serpine1 (serpin family E member 1): marker via orthology, IEA based on SERPINE1 (Hsa)
- Trpa1 (transient receptor potential cation channel, subfamily A, member 1): marker, IEP PMID:26441669
